Organism: Homo sapiens
Source: Harmonizome dataset TargetScan Predicted Conserved microRNA Targets
Set type: microRNA
Association: target gene-microRNA associations predicted using conserved miRNA seed sequences
Measurement: association by computational motif search

Genes (94):
- ZC2HC1C (zinc finger C2HC-type containing 1C)
- ZNF214 (zinc finger protein 214)
- ERMN (ermin)
- SMARCC2 (SWI/SNF related BAF chromatin remodeling complex subunit C2)
- TMCC1 (transmembrane and coiled-coil domain family 1)
- DENND1B (DENN domain containing 1B)
- PA2G4 (proliferation-associated 2G4)
- ARHGAP33 (Rho GTPase activating protein 33)
- APPBP2 (amyloid beta precursor protein binding protein 2)
- FADS2 (fatty acid desaturase 2)
- CLDN2 (claudin 2)
- ARHGAP42 (Rho GTPase activating protein 42)
- CORIN (corin, serine peptidase)
- GSDMA (gasdermin A)
- ZNF276 (zinc finger protein 276)
- MRAS (muscle RAS oncogene homolog)
- RABGEF1 (RAB guanine nucleotide exchange factor 1)
- PIM2 (Pim-2 proto-oncogene, serine/threonine kinase)
- CUL3 (cullin 3)
- PPP1R12A (protein phosphatase 1 regulatory subunit 12A)
- IRAK2 (interleukin 1 receptor associated kinase 2)
- GRAMD1A (GRAM domain containing 1A)
- DVL3 (dishevelled segment polarity protein 3)
- DYRK1B (dual specificity tyrosine phosphorylation regulated kinase 1B)
- ZMYM4 (zinc finger MYM-type containing 4)
- MLEC (malectin)
- TMEM237 (transmembrane protein 237)
- CDC42 (cell division cycle 42)
- DYRK1A (dual specificity tyrosine phosphorylation regulated kinase 1A)
- APLP2 (amyloid beta precursor like protein 2)
- ZNF827 (zinc finger protein 827)
- ITSN1 (intersectin 1)
- PODXL (podocalyxin like)
- BEND4 (BEN domain containing 4)
- BACE1 (beta-secretase 1)
- VEGFC (vascular endothelial growth factor C)
- PLPPR5 (phospholipid phosphatase related 5)
- MMD (monocyte to macrophage differentiation associated)
- CLCC1 (chloride channel CLIC like 1)
- VWA1 (von Willebrand factor A domain containing 1)
- PPM1A (protein phosphatase, Mg2+/Mn2+ dependent 1A)
- NKD1 (NKD inhibitor of Wnt signaling pathway 1)
- CRISPLD1 (cysteine rich secretory protein LCCL domain containing 1)
- PELI2 (pellino E3 ubiquitin protein ligase family member 2)
- BMPR2 (bone morphogenetic protein receptor type 2)
- HEG1 (heart development protein with EGF like domains 1)
- KATNBL1 (katanin regulatory subunit B1 like 1)
- SLC44A2 (solute carrier family 44 member 2 (CTL2 blood group))
- EGR2 (early growth response 2)
- WASF3 (WASP family member 3)
- SMARCAD1 (SNF2 related chromatin remodeling ATPase with DExD box 1)
- MROH9 (maestro heat like repeat family member 9)
- ARL15 (ARF like GTPase 15)
- WASF1 (WASP family member 1)
- SPINDOC (spindlin interactor and repressor of chromatin binding)
- SORCS1 (sortilin related VPS10 domain containing receptor 1)
- ACSL6 (acyl-CoA synthetase long chain family member 6)
- ST8SIA4 (ST8 alpha-N-acetyl-neuraminide alpha-2,8-sialyltransferase 4)
- RNF144A (ring finger protein 144A)
- CBLL1 (Cbl proto-oncogene like 1)
- SEPTIN2 (septin 2)
- EIF4E3 (eukaryotic translation initiation factor 4E family member 3)
- PJA2 (praja ring finger ubiquitin ligase 2)
- RALA (RAS like proto-oncogene A)
- B3GNT1
- KCTD21 (potassium channel tetramerization domain containing 21)
- SLC49A4 (solute carrier family 49 member 4)
- CHRD (chordin)
- ARHGAP19 (Rho GTPase activating protein 19)
- PALM2AKAP2 (PALM2 and AKAP2 fusion)
- FZD3 (frizzled class receptor 3)
- HMGB1 (high mobility group box 1)
- WNK4 (WNK lysine deficient protein kinase 4)
- CD28 (CD28 molecule)
- STAM2 (signal transducing adaptor molecule 2)
- MSN (moesin)
- SPTBN1 (spectrin beta, non-erythrocytic 1)
- LENG8 (leukocyte receptor cluster member 8)
- TMEM260 (transmembrane protein 260)
- ABHD5 (abhydrolase domain containing 5, lysophosphatidic acid acyltransferase)
- SOX8 (SRY-box transcription factor 8)
- SULF2 (sulfatase 2)
- IGFBP5 (insulin like growth factor binding protein 5)
- CUX1 (cut like homeobox 1)
- SMOC2 (SPARC related modular calcium binding 2)
- ST3GAL3 (ST3 beta-galactoside alpha-2,3-sialyltransferase 3)
- TSC1 (TSC complex subunit 1)
- NPR3 (natriuretic peptide receptor 3)
- NDST1 (N-deacetylase and N-sulfotransferase 1)
- PARD6B (par-6 family cell polarity regulator beta)
- VEZF1 (vascular endothelial zinc finger 1)
- DDHD1 (DDHD domain containing 1)
- LHFPL2 (LHFPL tetraspan subfamily member 2)
- NUFIP2 (nuclear FMR1 interacting protein 2)

Gene list: hsa-miR-4727-3p
Link: http://www.targetscan.org/cgi-bin/targetscan/vert_70/targetscan.cgi?mirg=hsa-miR-4727-3p
